Gene set: GOBP_SPERM_CAPACITATION
Species: Mus musculus
Database: MSigDB 2026.2.Mm, GO biological process
Description: sperm capacitation
Exact source: GO:0048240

Members (45):
Zmynd12, Pebp1, Catsper2, Catspere1, Prkaca, Ccr6, Tcp11, Spinkl, Slc22a14, Ropn1l, Bsph1, Catsperd, Cftr, Adam7, Catsper3, Catsperb, Catspere2, Abhd2, Spink1, Tmem249, Catsper1, Rnase9, Efcab9, Slc26a6, Semg1,
Slc26a3, Ropn1, Calca, Septin4, Iqcf1, C2cd6, Defb1, Svs3a, Tssk3, Dld, Pcsk4, Catsperg2, Bsph2, Catsper4, Tcp11x2, Cabyr, Slco6c1, Catsperz, Tmprss12, Tmem262
